# vascular endothelial growth factor receptor binding

Organism: Homo sapiens
Source: Harmonizome dataset GO Molecular Function Annotations 2023
Set type: molecular function
Association: gene-molecular function associations from curated gene annotations
Measurement: association by literature curation

Interacting selectively and non-covalently with any vascular endothelial growth factor receptor. (Gene Ontology, GO_0005172)

Genes (13):
CADM4, CCDC88A, CDH5, DAB2IP, GREM1, ITGA5, ITGB3, PDCL3, PGF, VEGFA, VEGFB, VEGFC, VEGFD

Link: http://amigo.geneontology.org/amigo/term/GO:0005172
